Organism: Schizosaccharomyces pombe
Source: Gene Ontology annotations
Aspect: biological process
Evidence codes: IDA direct assay; IGI genetic interaction; IMP mutant phenotype

Genes annotated directly (5):
- snf5 (SWI/SNF complex subunit Snf5): involved in, IDA PMID:39096900
- snf22 (SWI/SNF ATP-dependent chromatin remodeler Snf22): involved in, IGI with clr3 PMID:39096900; IMP PMID:39096900
- snf59 (SWI/SNF complex subunit Snf59): involved in, IDA PMID:39096900
- rsc1 (RSC complex bromodomain subunit Rsc1): involved in, IGI with clr3 PMID:39096900; IMP PMID:39096900
- mst2 (histone acetyltransferase Mst2): involved in, IDA PMID:39096900

Further genes annotated to more specific terms (6):
- gad8 (serine/threonine protein kinase (AGC family) Gad8)
- tor2 (TORC1 serine/threonine protein kinase Tor2)
- tor1 (TORC2 serine/threonine protein kinase Tor1)
- cti6 (Rpd3L histone deacetylase complex PHD finger subunit Cti6)
- eri1 (double-strand siRNA ribonuclease Eri1)
- cbp1 (ARS-binding protein Cbp1)

GO term: negative regulation of heterochromatin organization
Any process that stops, prevents, or reduces the frequency, rate or extent of heterochromatin organization.
Identifier: GO:0120262
Synonyms: down regulation of heterochromatin organization; down-regulation of heterochromatin organization; downregulation of heterochromatin organization
Parent terms: is a regulation of heterochromatin organization; is a negative regulation of chromatin organization
Regulates: negatively regulates heterochromatin organization
Child terms with annotated genes: negative regulation of heterochromatin formation (6)
